Organism: Homo sapiens
Source: Harmonizome dataset DrugBank Drug Targets
Set type: drug
Association: protein-drug associations by manual literature curation
Measurement: association by literature curation

Genes (8):
- BCHE (butyrylcholinesterase)
- CYP27A1 (cytochrome P450 family 27 subfamily A member 1)
- CYP2C18 (cytochrome P450 family 2 subfamily C member 18)
- CYP2C19 (cytochrome P450 family 2 subfamily C member 19)
- CYP3A4 (cytochrome P450 family 3 subfamily A member 4)
- CYP4A11 (cytochrome P450 family 4 subfamily A member 11)
- GHR (growth hormone receptor)
- GLUL (glutamate-ammonia ligase)

Gene list: Pegvisomant
Link: http://www.drugbank.ca/drugs/DB00082
